GO term: monoatomic ion channel complex
Species: Canis lupus familiaris
Database: Gene Ontology annotations
Description: A protein complex that spans a membrane and forms a water-filled channel across the phospholipid bilayer allowing selective monoatomic ion transport down its electrochemical gradient.
Identifier: GO:0034702
Parent terms: is a transmembrane transporter complex
Child terms with annotated genes: acetylcholine-gated channel complex (15); ionotropic glutamate receptor complex (31); cation channel complex (238); chloride channel complex (10)
Aspect: cellular component
Evidence codes: IBA biological aspect of ancestor; IEA electronic annotation

Genes annotated directly (6):
- KCNJ13 (potassium inwardly rectifying channel subfamily J member 13): part of, IEA
- KCNQ1 (potassium voltage-gated channel subfamily Q member 1): part of, IEA
- LRRC8A (leucine rich repeat containing 8 VRAC subunit A): part of, IBA; IEA
- LRRC8B (leucine rich repeat containing 8 VRAC subunit B): part of, IEA
- LRRC8D (leucine rich repeat containing 8 VRAC subunit D): part of, IBA; IEA
- LRRC8E (leucine rich repeat containing 8 VRAC subunit E): part of, IBA; IEA

Further genes annotated to more specific terms (288):
MCU, ATP5MC3, CACNG7, HTR3E, ABCC8, CFTR, A0A8I3P9E7, NRN1, RYR3, CNGA4, A0A8I3NUP2, A0A8I3NTN5, A0A8I3RYY3, ATP5MK, CACNA2D2, LRRC52, CACNA1F, A0A8I3N318, SCN3A, UNC80, SHISA8, LOC482600, ATP5F1D, A0A8I3P5G0, DPP6,
CNGB3, ATP5F1C, KCNH1, KCNB1, CATSPERG, KCNV2, LOC102154486, MICU2, LRRC26, A0A8I3MKT0, GABRA4, CHRND, OSTM1, KCNAB3, CCDC51, GRID1, LOC488101, A0A8I3NMI0, RYR1, CHRNA3, KCNC2, ATP5F1E, CHRNB4, A0A8I3N496, CHRNA1,
CHRNB3, KCNE2, A0A8I3Q3V2, GLRB, KCNG4, A0A8I3PYV1, CHRNA4, KCNQ5, GRIN2B, TRPC7, ATP5PO, ATP6, LOC102151342, KCNJ3, OLFM3, A0A8I3QA49, SLC5A3, KCNG3, CTTN, A0A8I3RZC5, KCNAB2, GLRA1, CACNB2, KCNIP2, A0A8I3NFJ8,
HSPA2, KCND3, KCNH5, VWC2L, LOC119867101, ATP5F1B, CHRNA5, A0A8I3P7K9, CATSPER1, ATP5MC1, CACNA1H, PKD2, CATSPER2, CHRNG, KCNC3, LOC119872230, TRPC2, KCNAB1, MCUB, LOC478649, KCNMB4, LOC610725, SMDT1, CNGA2, LOC100685007,
TRPC6, KCNF1, KCNS2, KCNA3, CPT1C, CHRNA6, ATP5F1A, KCNA2, A0A8I3PFP3, A0A8I3RXW2, LRRC55, CACNG4, KCNG1, DPP10, KCNA1, A0A8I3P3A2, CNGA3, GRIK5, ATP5MJ, GLRA3, NRROS, CACNA2D3, SCN5A, A0A8I3RZX0, HCN4,
A0A8I3N0R2, CACNB3, KCNS1, GRIK3, CACNA1E, KCNE3, GRIN3A, A0A8I3S4V2, A0A8I3Q3T4, KCNIP3, LOC102154372, A0A8I3MA15, KCNA4, TRPC1, SESTD1, GRIA1, GRIN3B, SCN2B, LOC100683222, ATP5ME, SCNN1A, KCNJ8, CHRNA2, CATSPERZ, ATP5PF,
KCNC1, A0A8I3NYX1, KCNQ4, A0A8I3PYI8, GRIN2A, GRIA3, ATP5MC2, TRPV5, SCNN1D, CHRNB2, TTYH1, AMIGO1, SCN10A, SCN9A, A0A8I3NQ83, CATSPER4, A0A8I3MB71, A0A8I3PC93, GABRB3, A0A8I3S1H3, GRIN2D, HTR3A, GRIN1, A0A8I3PUD1, A0A8I3Q3L5,
CACNB1, KCNB2, SHISA6, KCNA6, KCNS3, HTR3B, CACNG5, CATSPERE, A0A8I3P208, LOC102156885, FKBP1B, A0A8I3PXG0, CATSPER3, KCND2, A0A8I3MQN7, CACNA1I, A0A8I3RTP7, PKD2L1, CACNA1S, MICU3, CNGB1, ABCB8, CHRNB1, A0A8I3N4Z7, RYR2,
SCN11A, KCNIP4, CNTNAP2, KCNE5, SCNN1B, KCNJ11, LOC119866701, LRRC38, PKD1L1, HTR3C, LOC608048, KCNQ3, CATSPERB, HCN2, KCNK4, CACNA1A, A0A8I3P4I4, CACNG8, KCNA10, TRPC4, HCN1, CACNA1G, KCNJ9, AKAP6, KCNH2,
GRID2, GRIK2, EFCAB9, CACNA2D4, SHISA9, A0A8I3RUV0, SCN1B, TTYH2, KCNQ2, CACNG2, SHISA7, SCN7A, CHRNA10, TRPC5, A0A8I3N5P6, KCNIP1, TRPC3, CACNG1, GRIN2C, CACNA1C, KCNA7, KCND1, NALF1, SCNN1G, A0A8I3NZZ6,
CACNG6, LOC100855425, KCNMB1, SCN4A, CACNG3, SCN1A, ATP5MG, KCNV1, CACNA2D1, A0A8I3PM93, CNGA1, KCNMB2, MICU1, LOC102156136, ATP8, ABHD12, CACNA1B, A0A8I3SBB6, SCN2A, HCN3, KCNMB3, CHRNA7, ABHD6, CHRNA9, A0A8I3PT12,
KCNMA1, KCNA5, SCN3B, CACHD1, SCN8A, TRPV6, CATSPERH, E2RHH8, CACNB4, VWC2, TTYH3, KCNC4, CACNA1D
